Organism: Homo sapiens
Source: Enrichr library GeDiPNet 2023
Set type: genes associated with a disease
Resource: http://gedipnet.bicnirrh.res.in/

Genes (78):
ADGRG1, ADGRV1, AIMP1, AKT3, ARHGAP31, ASNS, B3GALNT2, B4GAT1, CC2D1A, CLIP1, CRADD, CRBN, DCPS, DDX3X, DYNC1H1, EDC3, EZR, FAM20C, FBXO31, FERRY3, FGFR1, FMN2, FRRS1L, GABRD, GABRG2,
GRIK2, HCN1, HNMT, HRAS, HSD17B4, KDM5B, KIF2A, KIF5C, KIFBP, LINS1, LMAN2L, MAN1B1, MBOAT7, MED23, MED25, METTL23, MTOR, NDST1, NSUN2, PGAP1, PIGC, PIK3CA, PRSS12, RSRC1, RTTN,
SARS1, SCN1A, SCN1B, SCN2A, SCN9A, SLC1A1, SLC35A2, SLC45A1, SNAP29, ST3GAL3, STX1B, TBCD, TBR1, TECR, TNIK, TRAPPC9, TSC1, TSC2, TUBB2A, TUBB2B, TUBB3, TUBG1, TUSC3, VPS37A, WARS2,
WASHC4, WDR62, ZC3H14

Gene list: Cortical Dysplasia
